# LINC00433

Organism: Homo sapiens
Source: Enrichr library lncHUB lncRNA Co-Expression
Set type: genes whose expression correlates most with the named gene across public RNA-seq samples
Resource: https://amp.pharm.mssm.edu/lnchub/

Genes (100):
TET1 ZNF578 CREB3L1 SEZ6L SALL3 SYT14 OR2J1 ASB18 OR4C13 TEX13D FAM47B SOX4 FAM168A MAGED4 CXorf51B SLC36A3 MIIP OR2W1 ANKRD30BL CDY1B CCDC73 MARCKS GRIK3 TDRD15 SOX11
DPP10 OR1S2 FRG2 SLX9 DPYSL5 ACRV1 ZKSCAN2 WFDC5 OR2J2 ZNHIT3 SYT6 PIGW ZNF679 OR4M1 FSCN3 OR1J2 SOX5 OR6K6 SLPI GJD4 FRG2B OR9Q2 CT47A7 ANKS1B C3orf70
CXorf51A SCN10A MAGED4B CCDC192 PAPOLB KCNK18 SMC3 GRID2 OR56A4 NLGN4X MYT1 LRTM3 GSX1 REELD1 CDY1 OR5K3 USP17L15 CT47B1 SLC35F1 BEND2 OR4A5 CT47A6 KLHDC8A OR1J4 REV3L
EIF3M MGAT4D CACNG4 OR8J3 OR6N2 ZNF724 TUBB2B PDE4B OR8I2 OR4C3 HES5 KCTD4 PXT1 OR5B3 MYMX TAS2R7 OR4K5 VAX2 OR5L2 OR12D3 DCX DGKZ SBK1 OR2AP1 GTF3C1
